microRNA set: MIR856
Organism: Arabidopsis thaliana
Source: miEAA, miRBase Family precursor

microRNAs (1):
- ath-MIR856
